# sphinganine-1-phosphate aldolase activity

Organism: Homo sapiens
Source: Gene Ontology annotations
Aspect: molecular function
Evidence codes: EXP inferred from experiment; IBA biological aspect of ancestor; IDA direct assay; IEA electronic annotation; IMP mutant phenotype; NAS non-traceable author statement; TAS traceable author statement

Catalysis of the reaction: sphinganine 1-phosphate = phosphoethanolamine + palmitaldehyde.

Genes annotated directly (1):
- SGPL1 (sphingosine-1-phosphate lyase 1): enables, NAS PMID:11018465; IDA PMID:14570870; EXP PMID:22784711; IDA PMID:24809814; 4 more

Identifier: GO:0008117
Parent terms: is a aldehyde-lyase activity
